GO term: NEDD8 transferase activity
Species: Caenorhabditis elegans
Database: Gene Ontology annotations
Description: Catalysis of the transfer of NEDD8 from one protein to another via the reaction X-NEDD8 + Y = Y-NEDD8 + X, where both X-NEDD8 and Y-NEDD8 are covalent linkages.
Identifier: GO:0019788
Parent terms: is a ubiquitin-like protein transferase activity
Child terms with annotated genes: NEDD8 conjugating enzyme activity (1); NEDD8 ligase activity (1)
Aspect: molecular function
Evidence codes: IBA biological aspect of ancestor; IDA direct assay; IEA electronic annotation

Genes annotated directly (2):
- dcn-1 (Defective in cullin neddylation protein 1): enables, IBA
- ubc-12 (NEDD8-conjugating enzyme ubc-12): enables, IDA PMID:10993680; IEA

Further genes annotated to more specific terms (1):
rbx-2
